G31685JQ
Homo sapiens, Enrichr library GlyGen Glycosylated Proteins 2022

Set type: proteins carrying a glycan
Resource: https://www.glygen.org/

Genes (16):
CD59 CSN1S1 GRN IFNW1 LRP1 LTBP1 MUC1 MUC2 MUC4 MUC5AC MUC5B PSAP RNASE2 TF UMOD YIPF3
